Organism: Homo sapiens
Source: miEAA, miRBase Seed family mature

microRNAs (1):
- hsa-miR-4726-3p

microRNA set: CCCAGGU
